neuroblast NB5-2
Drosophila melanogaster, Alliance of Genome Resources curated wild-type expression

Neuroblast that delaminates at stage 1 in the medial column (Hartenstein and Campos-Ortega, 1984). It generates a single motorneuron innervating muscle 12 via the SNb and a large number of interneurons, which constitute most of the posterior commissure (Schmid et al., 1999). In the embryo, one of these cells can be found in each hemisegment from S2-A8 (Birkholz et al., 2013; Urbach et al., 2016). In the larva, it resumes proliferation in at least S3-A7 (Lacin and Truman, 2016). The neurons that develop from this neuroblast after larval hatching form postembryonic lineage 6 (Lacin and Truman, 2016).

Identifier: FBbt:00001376
Synonyms: lineage 6 neuroblast; lineage NB5-2 neuroblast; NB 6; neuroblast 6; neuroblast NB5-2; neuroblast vm
Parent terms: is a stage 1 neuroblast; is a segmentally-repeated neuroblast
Child terms with annotated genes: abdominal neuroblast NB5-2 (3)

Genes expressed here (14):
- stg (string): (embryonic stage 9, in situ reporter) PMID:10101114
- jumu (jumeau): (embryonic stage 9, immunohistochemistry) PMID:10887088; (embryonic stage 10, immunohistochemistry) PMID:10887088
- klu (klumpfuss): (embryonic stage 11, immunohistochemistry) PMID:9192868; (embryonic stage 10, immunohistochemistry) PMID:9192868
- vg (vestigial): (embryonic stage, immunohistochemistry) PMID:26975248; (larval stage, immunohistochemistry) PMID:26975248
- en (engrailed): (embryonic stage, immunohistochemistry) PMID:26975248; (larval stage, immunohistochemistry) PMID:26975248
- exex (extra-extra): (embryonic stage, immunohistochemistry) PMID:26975248
- vnd (ventral nervous system defective): (embryonic stage 11, RNA in situ) PMID:9832512
- cas (castor): (embryonic stage 11, immunohistochemistry) PMID:11071757; (embryonic stage, RNA in situ) PMID:1339340
- toy (twin of eyeless): (larval stage, immunohistochemistry) PMID:26975248; (embryonic stage, immunohistochemistry) PMID:26975248
- svp (seven up): (embryonic stage 8, in situ reporter) PMID:1295739; (embryonic stage 10, in situ reporter) PMID:1295739; 3 more
- gsb-n (gooseberry-neuro): (embryonic stage 11, immunohistochemistry) PMID:18493305
- nerfin-1 (nervous fingers 1): (embryonic stage 7, RNA in situ) PMID:11025227; (embryonic stage 9, RNA in situ) PMID:11025227; 1 more
- wg (wingless): (embryonic stage 8, immunohistochemistry) PMID:1295739; (embryonic stage 10, immunohistochemistry) PMID:1295739; 3 more
- run (runt): (larval stage, immunohistochemistry) PMID:26975248; (embryonic stage, immunohistochemistry) PMID:26975248

Further genes annotated to more specific terms (2):
- gsb (gooseberry)
- dpn (deadpan)
